Organism: Caenorhabditis elegans
Source: WormEnrichr library GO Biological Process AutoRIF
Set type: genes linked to the term through PubMed papers that mention both

Genes (48):
- atf-6 (Transcription factor atf-6 homolog)
- atfs-1 (Stress activated transcription factor atfs-1)
- C25G6.3 (AMP-dependent synthetase/ligase domain-containing protein)
- chn-1 (E3 ubiquitin-protein ligase CHIP)
- clpp-1 (ATP-dependent Clp protease proteolytic subunit 1, mitochondrial)
- cox-5B (COX5B-domain-containing protein)
- daf-16 (Forkhead box protein O)
- daf-28 (uncharacterized protein)
- daf-7 (Dauer larva development regulatory growth factor daf-7)
- disl-2 (DIS3-like exonuclease 2)
- dve-1 (Homeobox protein dve-1)
- ero-1 (Endoplasmic oxidoreductin;Endoplasmic reticulum oxidoreductin-1)
- exos-3 (Exosome complex component RRP40)
- F46C5.9 (WD_REPEATS_REGION domain-containing protein)
- gcn-2 (Eukaryotic translation initiation factor 2-alpha kinase gcn-2)
- hpl-2 (Chromobox protein homolog hpl-2)
- hsf-1 (Heat shock transcription factor hsf-1)
- hsp-4 (Endoplasmic reticulum chaperone BiP homolog;Heat shock 70 kDa protein D)
- icd-1 (Transcription factor BTF3 homolog)
- jamp-1 (JNK1/MAPK8-associated membrane protein homolog)
- lig-4 (DNA ligase IV)
- lin-13 (Zinc finger protein lin-13)
- lin-35 (Retinoblastoma-like protein homolog lin-35)
- mdt-15 (Mediator of RNA polymerase II transcription subunit 15)
- mev-1 (Succinate dehydrogenase cytochrome b560 subunit, mitochondrial)
- nuo-6 (NADH dehydrogenase)
- octr-1 (G-protein coupled receptors family 1 profile domain-containing protein)
- pek-1 (Eukaryotic translation initiation factor 2-alpha kinase pek-1)
- pgp-3 (Multidrug resistance protein pgp-3)
- rnst-2 (Ribonuclease T2 protein rnst-2)
- ruvb-2 (RuvB-like 2)
- sel-1 (S5 DRBM domain-containing protein)
- sel-11 (E3 ubiquitin-protein ligase hrd-1)
- skr-5 (Skp1-related protein)
- slc-25A37 (Mitoferrin)
- smg-1 (Serine/threonine-protein kinase smg-1)
- smg-4 (UPF3 domain-containing protein)
- smg-6 (PIN domain-containing protein;PINc domain-containing protein)
- spr-4 (Suppressor of presenilin protein 4)
- tiar-2 (RRM domain-containing protein)
- ubc-18 (Ubiquitin-conjugating enzyme E2 ubc-18)
- ubc-20 (UBC core domain-containing protein)
- ubc-22 (UBiquitin Conjugating enzyme)
- ubq-1 (Ubiquitin-related)
- ucr-11 (Cytochrome b-c1 complex subunit 10)
- unc-30 (Homeobox domain-containing protein;Homeobox protein unc-30)
- xbp-1 (X-box-binding protein 1)
- xpb-1 (General transcription and DNA repair factor IIH helicase/translocase subunit XPB)

Gene list: cellular response to misfolded protein (GO:0071218)
